GO term: sensory perception of itch
Species: Macaca mulatta
Database: Gene Ontology annotations
Description: A sensory perception which causes the desire or reflex to scratch.
Identifier: GO:0160025
Synonyms: pruritus
Parent terms: is a sensory perception
Aspect: biological process
Evidence codes: IEA electronic annotation

Genes annotated directly: involved in, IEA (8):
- CTSS (cathepsin S)
- GNAQ (G protein subunit alpha q)
- MRGPRX1 (MAS-related GPR, member X1)
- MRGPRX4 (MAS-related GPR, member X4)
- NMB (neuromedin B)
- PENK (proenkephalin)
- SCN11A (sodium voltage-gated channel alpha subunit 11)
- SULT2A1 (sulfotransferase family 2A member 1)
